microRNA set: PDGFB
Species: Homo sapiens
Database: miEAA, miRTarBase mature

microRNAs (69):
hsa-let-7a-5p, hsa-let-7b-5p, hsa-let-7c-5p, hsa-let-7d-5p, hsa-let-7e-5p, hsa-let-7f-5p, hsa-let-7g-5p, hsa-let-7i-5p, hsa-miR-106a-5p, hsa-miR-106b-5p, hsa-miR-143-3p, hsa-miR-146b-3p, hsa-miR-17-5p, hsa-miR-184, hsa-miR-1909-3p, hsa-miR-20a-5p, hsa-miR-20b-5p, hsa-miR-26b-5p, hsa-miR-29b-3p, hsa-miR-3122, hsa-miR-3125, hsa-miR-3153, hsa-miR-3179, hsa-miR-3202, hsa-miR-363-5p,
hsa-miR-3689d, hsa-miR-3916, hsa-miR-3927-3p, hsa-miR-4436a, hsa-miR-4451, hsa-miR-4458, hsa-miR-4500, hsa-miR-4533, hsa-miR-4640-5p, hsa-miR-4716-3p, hsa-miR-4726-5p, hsa-miR-4747-5p, hsa-miR-4770, hsa-miR-488-3p, hsa-miR-5000-3p, hsa-miR-5196-5p, hsa-miR-519a-3p, hsa-miR-519b-3p, hsa-miR-519c-3p, hsa-miR-519d-3p, hsa-miR-526b-3p, hsa-miR-5681a, hsa-miR-6079, hsa-miR-6088, hsa-miR-6132,
hsa-miR-625-5p, hsa-miR-6722-3p, hsa-miR-6730-5p, hsa-miR-6733-5p, hsa-miR-6739-5p, hsa-miR-6745, hsa-miR-6758-5p, hsa-miR-6794-5p, hsa-miR-6831-5p, hsa-miR-6832-5p, hsa-miR-6836-5p, hsa-miR-6851-5p, hsa-miR-6856-5p, hsa-miR-6859-5p, hsa-miR-6880-5p, hsa-miR-6895-5p, hsa-miR-7847-3p, hsa-miR-93-5p, hsa-miR-98-5p
